Testosterone deficiency
Homo sapiens, DisGeNET, all sources

UMLS: C1963961
Class: Disease or Syndrome

Score below 0.1, mostly text-mined (24):
- AR (androgen receptor)
- HT (Hashimoto thyroiditis)
- AGT (angiotensinogen)
- APOB (apolipoprotein B)
- CASP3 (caspase 3)
- CASP9 (caspase 9)
- CETP (cholesteryl ester transfer protein)
- CYP19A1 (cytochrome P450 family 19 subfamily A member 1)
- DMD (dystrophin)
- EPO (erythropoietin)
- HNF4A (hepatocyte nuclear factor 4 alpha)
- IGF1 (insulin like growth factor 1)
- IL1A (interleukin 1 alpha)
- IL1B (interleukin 1 beta)
- INSL3 (insulin like 3)
- LEP (leptin)
- SHBG (sex hormone binding globulin)
- BEST1 (bestrophin 1)
- FGF23 (fibroblast growth factor 23)
- GDF15 (growth differentiation factor 15)
- NES (nestin)
- SIRT1 (sirtuin 1)
- MSH4 (mutS homolog 4)
- PERCC1 (proline and glutamate rich with coiled coil 1)
